microRNA set: CCGUGGC
Species: Rattus norvegicus
Database: miEAA, miRBase Seed family mature

microRNAs (1):
rno-miR-132-5p
